Organism: Homo sapiens
Source: Enrichr library BioPlex 2017
Set type: proteins that physically interact with the named protein or belong to its complex
Resource: http://bioplex.hms.harvard.edu/

Genes (19):
- ZNF24 (zinc finger protein 24)
- MYCBP2 (MYC binding protein 2)
- ZSCAN1 (zinc finger and SCAN domain containing 1)
- ZNF232 (zinc finger protein 232)
- ZKSCAN3 (zinc finger with KRAB and SCAN domains 3)
- SCAND1 (SCAN domain containing 1)
- ZNF213 (zinc finger protein 213)
- ZNF446 (zinc finger protein 446)
- ZSCAN25 (zinc finger and SCAN domain containing 25)
- ZNF396 (zinc finger protein 396)
- ZSCAN32 (zinc finger and SCAN domain containing 32)
- ZKSCAN4 (zinc finger with KRAB and SCAN domains 4)
- ZKSCAN8 (zinc finger with KRAB and SCAN domains 8)
- ZSCAN20 (zinc finger and SCAN domain containing 20)
- ZNF174 (zinc finger protein 174)
- ZKSCAN1 (zinc finger with KRAB and SCAN domains 1)
- ZNF397 (zinc finger protein 397)
- PGBD2 (piggyBac transposable element derived 2)
- ZSCAN18 (zinc finger and SCAN domain containing 18)

Set: PGBD1
